Gene set: PMC6604319-13072 2019 278 MOESM3 ESM.xlsx-CEM Ect TET2 DEGs DMRs hDMRs-Unnamed 5 TET2
Species: Homo sapiens
Database: Enrichr library Rummagene transcription factors
Study: PMC6604319
Set type: gene sets mined from supplementary tables of open-access papers
Resource: https://rummagene.com/

Genes (216):
ZNF426, LSS, CD207, PARL, FAM221A, TRIM64B, LMO2, CD164L2, GHRL, CCL4, ACTR3, GTSE1, S100A1, KRTAP10-9, LCP1, SUPT3H, FRMD5, WDR45, CRISP1, GRIA3, NCAN, USP17L17, DLX1, EDN3, POLR2J,
KRTAP10-5, BAALC, USP17L18, PGA5, LINC02210-CRHR1, RSRC1, HS1BP3, USP17L19, F8A1, H2AB2, KRTAP10-6, ONECUT2, HAND1, SYT15B, DEFA5, F8A3, IRAK3, TRIM49B, USP17L12, OMD, POLR2J2, ST6GALNAC5, GRIK4, CASKIN1, PACC1,
FOXP1, SGPP2, WDR74, USP17L13, SOX30, MYPOP, RPS2, SLAMF7, PGA3, RUFY3, TIMM29, KRTAP10-12, EIF4A2, TCP11X2, LSP1, EPHB3, KRTAP10-10, USP17L3, RASGEF1A, USP17L5, H2AB1, BMAL1, PKMYT1, SHISA2, KRTAP10-11,
THY1, USP17L24, MBD3L2, SFRP1, F8A2, GSC, FAM181B, TRIM64, MPPED1, USP17L1, TOMM20, USP17L20, NCF1C, TAF9B, KRTAP10-1, CELF4, IL7, SETDB2, WWTR1, WSCD1, SRCIN1, SRL, ASIC3, LECT2, AMPD3,
KNG1, USP17L8, ST8SIA6, PPP4C, FLI1, KRT7, EIF4E3, DOCK1, FER1L6, TRIM49D2, USP17L29, LRRFIP1, TFR2, CCL4L1, MBD3L5, TRIM51G, TBXAS1, USP17L6P, MBD3L3, SYT15, VPS54, CRHR1, PROK2, KRTAP10-3, EPDR1,
PARP2, SIN3A, CCL4L2, PARP14, SEC14L1, PITPNB, USP17L15, H2AB3, USP17L28, SLIT2, PDE1C, MBD3L4, USP17L10, USP17L27, TMEM255B, USP17L30, ANKRD66, MED22, ANK3, GLRX5, USP17L11, TBCE, MBD3L2B, USP17L2, CCDC107,
TRIM49C, USP17L21, USP17L22, CTNNBL1, NUDT16, TRIM77, STK40, TRIM49, KLHL42, NCF1, INSM1, ZBTB34, USP17L25, DTX2, FHIT, MESP1, MNS1, IRX6, SPTBN4, TRIM64C, USP17L7, CCDC181, PGA4, TRIM43, LRRC4,
TMEM236, PDE4DIP, BTN1A1, OR6B1, POLR2J3, USP17L26, TRIM49D1, NCF1B, TRIM43B, KRTAP10-2, NR2C2AP, MICAL3, KIAA0930, USP17L4, TMEM220, TFAP2C, BTAF1, SEZ6, UCN, LRRC27, PPIP5K1, MOV10L1, KRTAP10-4, KALRN, TRIM51,
SV2B, NAV3, ENDOU, C5AR2, SH2D1B, KRTAP10-8, RPL32, ST6GAL2, MAP1LC3A, RLIM, NUAK1, DCTN2, RND1, TXN2, RCAN1, HSPA12B
